Disease: INTELLECTUAL DEVELOPMENTAL DISORDER, X-LINKED, WITH PANHYPOPITUITARISM
Species: Rattus norvegicus
Database: Rat Genome Database disease ontology annotations
Identifier: DOID:9000947
Synonyms: INTELLECTUAL DISABILITY, X-LINKED, WITH PANHYPOPITUITARISM; X-linked intellectual developmental disorder with isolated growth hormone deficiency; X-LINKED INTELLECTUAL DISABILITY WITH ISOLATED GROWTH HORMONE DEFICIENCY; X-linked mental retardation with isolated growth hormone deficiency; X-Linked Mental Retardation with Panhypopituitarism
Parent terms: is a X-linked panhypopituitarism; is a X-Linked Intellectual Developmental Disorders
Evidence codes: ISO sequence orthology

Genes annotated directly (1):
- Sox3 (SRY-box transcription factor 3): ISO from CTD; ISO from OMIM; ISO from ClinVar PMID:21289259
